# negative regulation of pro-B cell differentiation (GO:2000974)

Organism: Homo sapiens
Source: miEAA, GO Annotations indirect mature

microRNAs (55):
hsa-miR-765 hsa-let-7b-5p hsa-miR-4793-5p hsa-miR-23b-3p hsa-miR-296-3p hsa-miR-222-3p hsa-miR-34c-5p hsa-miR-200b-3p hsa-miR-519e-5p hsa-miR-296-5p hsa-miR-9-5p hsa-miR-935 hsa-miR-30e-5p hsa-miR-515-5p hsa-miR-27b-3p hsa-miR-92a-3p hsa-miR-24-3p hsa-miR-211-5p hsa-miR-5196-3p hsa-miR-5695 hsa-miR-10b-5p hsa-miR-129-5p hsa-miR-410-3p hsa-miR-9-3p hsa-miR-200c-3p
hsa-miR-5006-3p hsa-miR-1277-3p hsa-miR-6761-3p hsa-miR-30d-5p hsa-miR-519d-5p hsa-miR-139-5p hsa-miR-30b-5p hsa-miR-181a-5p hsa-miR-449a hsa-let-7c-5p hsa-miR-34b-3p hsa-miR-30a-5p hsa-miR-199b-5p hsa-miR-381-5p hsa-miR-5088-3p hsa-miR-101-3p hsa-miR-623 hsa-miR-524-5p hsa-miR-326 hsa-miR-144-3p hsa-miR-4755-5p hsa-miR-335-3p hsa-miR-627-3p hsa-miR-23a-3p hsa-miR-30a-3p
hsa-miR-34a-5p hsa-miR-363-3p hsa-miR-146a-5p hsa-miR-204-5p hsa-miR-30c-5p
